Organism: Drosophila melanogaster
Source: Gene Ontology annotations
Aspect: biological process
Evidence codes: IBA biological aspect of ancestor; ISS sequence or structural similarity

Genes annotated directly (3):
- Pex13 (Peroxin 13): involved in, ISS
- Pex14 (Peroxin 14): involved in, ISS
- Pex5 (Peroxin 5): involved in, IBA

GO term: protein import into peroxisome matrix, translocation
The process in which proteins are moved across the peroxisomal membrane into the matrix. It is likely that the peroxisome targeting sequence receptor remains associated with cargo proteins during translocation.
Identifier: GO:0016561
Synonyms: peroxisome matrix protein import, translocation; protein translocation during peroxisome matrix protein import; protein translocation during protein import into peroxisome matrix; protein translocation during protein transport into peroxisome matrix; protein transport into peroxisome matrix, translocation
Parent terms: is a intracellular protein transmembrane transport; part of protein import into peroxisome matrix
